# polyarticular

Organism: Homo sapiens
Source: Harmonizome dataset GeneRIF Biological Term Annotations
Set type: biological term
Association: gene-biological term associations from literature-supported statements describing functions of genes
Measurement: association by literature curation

Genes (12):
FCRL3 GSTT1 HLA-DPB1 HLA-DRB1 HLA-DRB4 NLRP3 TAP1 TAP2 TNFRSF11A TNFRSF11B TNFSF11 TRAF4
